guanylate cyclase activity
Homo sapiens, Gene Ontology annotations

Catalysis of the reaction: GTP = 3',5'-cyclic GMP + diphosphate.

Identifier: GO:0004383
Synonyms: guanylyl cyclase activity
Parent terms: is a cyclase activity; is a phosphorus-oxygen lyase activity
Aspect: molecular function
Evidence codes: EXP inferred from experiment; IBA biological aspect of ancestor; IDA direct assay; IEA electronic annotation; IMP mutant phenotype; TAS traceable author statement

Genes annotated directly (9):
- GUCY1A1 (guanylate cyclase 1 soluble subunit alpha 1): enables, IDA PMID:23505436; EXP PMID:24669844; IDA PMID:9742212; IEA; 1 more
- GUCY1A2 (guanylate cyclase 1 soluble subunit alpha 2): enables, IDA PMID:1683630; TAS PMID:1683630; IDA PMID:9742221; IEA; 1 more
- GUCY1B1 (guanylate cyclase 1 soluble subunit beta 1): enables, EXP PMID:1352257; IDA PMID:23505436; IDA PMID:9742212; IEA; 1 more
- GUCY1B2 (guanylate cyclase 1 soluble subunit beta 2 (pseudogene)): enables, IEA; IBA
- GUCY2C (guanylate cyclase 2C): enables, IDA PMID:11950846; TAS PMID:1680854; EXP PMID:23269669; IEA; 1 more
- GUCY2D (guanylate cyclase 2D, retinal): enables, EXP PMID:15123990; IDA PMID:21928830; EXP PMID:26100624; IDA PMID:30319355; 7 more
- GUCY2F (guanylate cyclase 2F, retinal): enables, TAS PMID:7777544; TAS; IEA; IBA
- NPR1 (natriuretic peptide receptor 1): enables, IDA PMID:1672777; IEA; IBA
- NPR2 (natriuretic peptide receptor 2): enables, IDA PMID:1672777; IMP PMID:26980729; IEA; IBA

Complexes and other annotated entities (1):
- Soluble guanylate cyclase complex, SGCalpha1-SGCbeta1 variant: enables, IDA PMID:23505436
